Organism: Homo sapiens
Source: DSigDB
Evidence: PubChem bioassay activity

Targets (1):
- GLS (glutaminase): Potency 8.9125 uM

Compound: hydroxyurea
